Human betaherpesvirus 5 membrane protein UL10 (gene: UL10)
Homo sapiens, Enrichr library Virus-Host PPI P-HIPSTer 2020

Set type: human proteins that interact, or are predicted to interact, with a virus or viral protein
Resource: http://phipster.org/

Genes (26):
AP2A1 ARHGEF4 ATM CD1C CD8A CDK2 CSNK2A1 GRB2 GSK3B HLA-A HLA-B HLA-C HLA-H LILRB2 SFN SRC STAT1 STAT3 TRIB3 VCAM1 YWHAB YWHAE YWHAG YWHAH YWHAQ
YWHAZ
